Organism: Canis lupus familiaris
Source: Gene Ontology annotations
Aspect: biological process
Evidence codes: IBA biological aspect of ancestor; IEA electronic annotation; ISS sequence or structural similarity

Genes annotated directly (3):
- HTR1A (5-hydroxytryptamine receptor 1A): involved in, ISS
- MAOA (monoamine oxidase A): involved in, IBA
- RNF180 (ring finger protein 180): involved in, IEA

Further genes annotated to more specific terms (4):
ALDH9A1, DDC, TPH1, TPH2

GO term: serotonin metabolic process
The chemical reactions and pathways involving serotonin (5-hydroxytryptamine), a monoamine neurotransmitter occurring in the peripheral and central nervous systems, also having hormonal properties.
Identifier: GO:0042428
Synonyms: serotonin metabolism
Parent terms: is a phenol-containing compound metabolic process; is a indole-containing compound metabolic process
Child terms with annotated genes: serotonin biosynthetic process (3); serotonin catabolic process (1)
